# PD229052

Organism: Homo sapiens
Source: Probes & Drugs

Targets (13):
- PTPN11 (protein tyrosine phosphatase non-receptor type 11): biochemical pActivity 5.0
- LMNA (lamin A/C): biochemical pActivity 5.05
- RORC (RAR related orphan receptor C): biochemical pActivity 5.25
- ALOX15 (arachidonate 15-lipoxygenase): biochemical pActivity 4.6
- HSD17B10 (hydroxysteroid 17-beta dehydrogenase 10): biochemical pActivity 4.65
- MAPK1 (mitogen-activated protein kinase 1): biochemical pActivity 5.5
- LEF: biochemical pActivity 5.0
- ALDH1A1 (aldehyde dehydrogenase 1 family member A1): biochemical pActivity 4.6
- MAPT (microtubule associated protein tau): biochemical pActivity 4.82
- FFP: biochemical pActivity 5.1
- NPSR1 (neuropeptide S receptor 1): biochemical pActivity 4.9
- HPGD (15-hydroxyprostaglandin dehydrogenase): biochemical pActivity 4.8
- HTT (huntingtin): biochemical pActivity 4.45
